microRNA set: NONMMUG003867
Species: Mus musculus
Database: miEAA, NPInter precursor

microRNAs (3):
mmu-mir-132 mmu-mir-212 mmu-mir-374b
